# hsa-miR-1273c

Organism: Homo sapiens
Source: Enrichr library TargetScan microRNA 2017
Set type: predicted targets of a microRNA
Resource: http://www.targetscan.org/

Genes (340):
ACACA ACAD9 ACAN ACKR3 ACTMAP ADAP1 ADARB1 ADCY1 ADPRHL1 AFG3L2 AGAP3 AGPAT3 AK2 AKAP19 ALG10B ANAPC2 ANGPTL2 ANKRD13D ANKRD33B AP1M1 AP3S2 AP4S1 AP5Z1 APH1B APOL1
ARHGAP26 ARHGAP35 ARHGDIA ARIH1 ARPIN-AP3S2 ARSK ASPNAT ATP2A2 ATPAF1 ATXN1 ATXN7L1 BEST3 BIVM-ERCC5 BMF BMP3 BMP8A BNIP5 BRD1 BRD3 BRWD1 C14orf180 C1orf174 CACNA2D2 CACUL1 CAMK2B
CASK CD209 CD24 CD274 CD300LG CD46 CD96 CELSR1 CLMN CMC4 CMTM3 CMTM4 CNBP CNOT2 CNOT6 COIL COL11A2 COL19A1 COQ4 CPSF6 CREB3L2 CREBBP CSMD1 CSRNP2 CTAG1A
CTAG1B CTAG2 CTC1 DCDC2 DCUN1D2 DCUN1D5 DDA1 DGKD DIXDC1 DLGAP2 DMRTA2 DNAJA3 DRAM1 DUSP6 DYNLL2 DYNLRB1 EDEM1 EGFR EHD1 ELFN1 ELMOD2 ERC1 ERCC5 ERMP1 ESR1
EVC FAM114A1 FAM156A FAM156B FAM168B FAM171A1 FAM234B FGF9 FGFR1 FIGNL2 FKBP9 FLNC FLRT2 FOSB FOXN3 FOXP4 FOXQ1 FREM1 FSTL5 FZR1 GABRA4 GAMT GANAB GAS7 GATAD2B
GFPT1 GFRA2 GIT2 GJC1 GLB1L3 GMNC GOLPH3 HAND1 HEG1 HIF1A HK2 HOOK3 HOXA1 IGFBP3 ING5 INO80D IQSEC1 ITGA7 ITPR1 JAM3 KIF2C KRABD5 KRTAP4-6 LCORL LINC02915
LMO4 LRCH4 LRPAP1 LSM5 LYPD5 LYRM7 M6PR MAP2K4 MAP3K3 MAPK4 MARK4 MBD2 MCUR1 MDM4 ME3 MEF2C MEX3A MID1 MPPED2 MTHFSD MVB12B MVK MYEOV MYLK4 MYO5A
NAA30 NAA50 NANOS1 NCAM1 NCKAP5L NDST1 NEBL NF2 NHLRC2 NKX3-2 NLRC3 NOX4 NR1D2 NRG1 NT5DC3 NTRK2 NUBP2 NUDCD1 NUFIP2 OLA1 OLFML2A OLIG1 OR2C3 PAH PALM2AKAP2
PAN3 PANX2 PARP14 PAX6 PDE1B PDE4DIP PDP2 PDXK PER3 PEX11B PGAM1 PGAM4 PGBD5 PHACTR2 PIRT PLA2G2F PLB1 PLEKHG3 POFUT2 POMZP3 PPARGC1A PPM1A PPM1B PRDM12 PRKCE
PSMD2 PTK6 PTPN1 PTPRO QSOX2 RAD54B RANBP9 RAP2A RASL10B RBSN REP15 RFX1 RGS7BP RIIAD1 RIMKLA RIMOC1 RNF166 RNF208 RNF24 RORA SAMD5 SASH3 SBK1 SDC1 SEC14L3
SEC22C SF3A3 SFMBT2 SGPL1 SGSM2 SH3RF3 SHOX SIRPA SLC12A5 SLC17A5 SLC1A4 SLC22A23 SLC23A1 SLC25A22 SLC25A32 SLC30A7 SLC39A11 SLC6A5 SLITRK4 SMURF1 SNTB2 SNX1 SOCS2 SOCS4 SOX11
SOX4 SPN SS18 ST13 STAU2 STEAP2 STK4 STUM STX4 STX7 SUCLA2 SV2B SWI5 SYNGR1 SYNPO SYT12 SYT14 SYT7 TAB1 TBL1X TENT4A TENT4B TFAP4 TGFB2 THUMPD1
TMEM139 TMEM143 TMEM151B TMEM170A TMEM215 TMEM63A TMEM86B TMPRSS11BNL TMTC1 TMX2 TNR TOR1AIP2 TRAFD1 TRIB1 TRIM14 TULP4 TXLNB UBAC1 UBE2G2 UBL4A USP10 USP40 UTP23 VIPR2 VPS37D
WDFY2 XPNPEP3 ZC3H6 ZFYVE1 ZFYVE16 ZNF264 ZNF469 ZNF555 ZNF566 ZNF587 ZNF598 ZNF697 ZNF770 ZNF862 ZSWIM7
